transcription elongation by RNA polymerase II
Mus musculus, Gene Ontology annotations

The extension of an RNA molecule after transcription pausing and promoter clearance at an RNA polymerase II promoter by the addition of ribonucleotides catalyzed by RNA polymerase II.

Identifier: GO:0006368
Synonyms: RNA elongation from Pol II promoter; transcription elongation by RNA polymerase II promoter; transcription elongation from RNA polymerase II promoter
Parent terms: is a DNA-templated transcription elongation; part of transcription by RNA polymerase II
Child terms with annotated genes: maintenance of transcriptional fidelity during transcription elongation by RNA polymerase II (1); transcription elongation-coupled chromatin remodeling (18)
Aspect: biological process
Evidence codes: IBA biological aspect of ancestor; IEA electronic annotation; IMP mutant phenotype; ISO sequence orthology; ISS sequence or structural similarity

Genes annotated directly (16):
- Ctr9 (CTR9 homolog, Paf1/RNA polymerase II complex component): involved in, ISS; IBA; IEA; ISO
- Skic8 (SKI8 subunit of superkiller complex): involved in, ISS; IEA; ISO
- Sox10 (SRY (sex determining region Y)-box 10): involved in, ISO; IEA
- Gtf2f2 (general transcription factor IIF, polypeptide 2): involved in, ISO; IEA
- Elp2 (elongator acetyltransferase complex subunit 2): involved in, ISS
- Setd2 (SET domain containing 2): involved in, ISS; IEA; ISO
- Supt6 (SPT6, histone chaperone and transcription elongation factor): involved in, IMP PMID:17234882; IBA; IEA; ISO
- Supt4a (SPT4A, DSIF elongation factor subunit): involved in, IBA; IEA; ISO
- Rtf1 (RTF1, Paf1/RNA polymerase II complex component): involved in, ISS; IEA; ISO
- Cdk9 (cyclin dependent kinase 9): acts upstream of or within, ISO | involved in, IBA; IEA; ISO
- Supt5 (suppressor of Ty 5, DSIF elongation factor subunit): involved in, IBA; IEA; ISO
- Paf1 (Paf1, RNA polymerase II complex component): involved in, IEA; ISS; ISO
- Cdc73 (cell division cycle 73, Paf1/RNA polymerase II complex component): involved in, IEA; ISS; ISO
- Supt4b (SPT4B, DSIF elongation factor subunit): involved in, IBA; ISO
- Ell2 (elongation factor for RNA polymerase II 2): acts upstream of or within, ISO | involved in, IEA
- Leo1 (Leo1, Paf1/RNA polymerase II complex component): involved in, IEA; ISS; IBA; ISO

Genes annotated directly: involved in, ISO (7):
- Adrm1 (adhesion regulating molecule 1 26S proteasome ubiquitin receptor)
- Adrm1b (adhesion regulating molecule 1B)
- Polr2a (polymerase (RNA) II (DNA directed) polypeptide A)
- Polr2c (polymerase (RNA) II (DNA directed) polypeptide C)
- Polr2k (polymerase (RNA) II (DNA directed) polypeptide K)
- Polr2l (polymerase (RNA) II (DNA directed) polypeptide L)
- Rad54l2 (RAD54 like 2 (S. cerevisiae))

Genes annotated directly: acts upstream of or within, ISO (10):
Armc5, Cdk7, Cul3, Ints11, Ints6, Ppp1ca, Ppp1r10, Ppp2ca, Ppp2r1a, Rbx1

Genes annotated directly: involved in, IEA; ISO (11):
- Ell3 (elongation factor RNA polymerase II-like 3)
- Eloa (elongin A)
- Gtf2f1 (general transcription factor IIF, polypeptide 1)
- Polr2b (polymerase (RNA) II (DNA directed) polypeptide B)
- Polr2d (polymerase (RNA) II (DNA directed) polypeptide D)
- Polr2e (polymerase (RNA) II (DNA directed) polypeptide E)
- Polr2f (polymerase (RNA) II (DNA directed) polypeptide F)
- Polr2g (polymerase (RNA) II (DNA directed) polypeptide G)
- Polr2h (polymerase (RNA) II (DNA directed) polypeptide H)
- Polr2i (polymerase (RNA) II (DNA directed) polypeptide I)
- Polr2m (polymerase (RNA) II (DNA directed) polypeptide M)

Genes annotated directly: involved in, IEA; IBA (5):
Eaf2, Tcea2, Eaf1, Tcea3, Tcea1

Genes annotated directly: involved in, IEA (4):
- Ell (elongation factor RNA polymerase II)
- Elobl (elongin B-like)
- Eny2 (ENY2 transcription and export complex 2 subunit)
- Elob (elongin B)

Genes annotated directly: involved in, IBA (4):
Tceanc2 Tceanc Pcid2 Elof1

Further genes annotated to more specific terms (14):
- Usp15 (ubiquitin specific peptidase 15)
- Supt16 (SPT16, facilitates chromatin remodeling subunit)
- Brd2 (bromodomain containing 2)
- Epop (elongin BC and polycomb repressive complex 2 associated protein)
- Iws1 (IWS1, SUPT6 interacting protein)
- Sart3 (squamous cell carcinoma antigen recognized by T cells 3)
- Hira (histone cell cycle regulator)
- Asf1a (anti-silencing function 1A histone chaperone)
- Asf1b (anti-silencing function 1B histone chaperone)
- Brd3 (bromodomain containing 3)
- Ssrp1 (structure specific recognition protein 1)
- Zmynd11 (zinc finger, MYND domain containing 11)
- Usp7 (ubiquitin specific peptidase 7)
- Glyr1 (glyoxylate reductase 1 homolog (Arabidopsis))
